Transcription factor: TIGD6 (tigger transposable element derived 6)
Species: Homo sapiens
Database: TransmiR v3, ChIP-seq

Level 1: binding at a predicted promoter (19):
hsa-mir-12136, hsa-mir-26a-1, hsa-mir-4441, hsa-mir-6859-2, hsa-mir-7161, hsa-mir-4440, hsa-mir-1302-10, hsa-mir-6752, hsa-mir-2467, hsa-mir-6835, hsa-mir-153-1, hsa-mir-626, hsa-mir-1227, hsa-mir-4485, hsa-mir-6789, hsa-mir-7-3, hsa-mir-4793, hsa-mir-1302-3, hsa-mir-340

Level 2: binding at a promoter supported by high-throughput data (19):
- hsa-mir-5001
- hsa-mir-4774
- hsa-mir-3121
- hsa-mir-2909
- hsa-mir-1253
- hsa-mir-6512
- hsa-mir-640
- hsa-mir-5000
- hsa-mir-3680-1
- hsa-mir-499a
- hsa-mir-6859-3
- hsa-mir-6866
- hsa-mir-5009
- hsa-mir-4503
- hsa-mir-5094
- hsa-mir-762
- hsa-mir-4639
- hsa-mir-579
- hsa-mir-6070
